Organism: Homo sapiens
Source: Enrichr library GO Biological Process 2026
Set type: genes annotated to a Gene Ontology biological process
Resource: http://www.geneontology.org/

Genes (43):
ADAM17, ADAMTS1, AIF1, AKT1, ANKRD17, CCND1, CCND2, CCND3, CCNE1, CCNE2, CDC73, CPAP, CPSF3, DDRGK1, DDX3X, EGFR, EIF4G1, EZH2, FGF10, GLI1, KMT2E, LSM10, LSM11, MBLAC1, NANOGP8,
PAF1, PAGR1, PIM1, PKP3, PLCB1, PLCG2, RGCC, RPTOR, RRM1, RRM2, SACK1D, SASS6, STIL, STOX1, STXBP4, TFDP1, TP63, UBE2E2

Set: Positive Regulation of Cell Cycle G1/S Phase Transition (GO:1902808)
